Relations of Homo sapiens YME1L1 in MSigDB transcription factor motif sets, through Pathway Commons

YME1L1 has its expression controlled by ATF2; ATF3; E4F1; EGR2; EGR3; ELK1; JUN; PAX3.